Structure: les3 neuron
Species: Drosophila melanogaster
Database: Alliance of Genome Resources curated wild-type expression
Description: A neuron innervating the lateral Kolbchen of the embryonic/larval meso- or metathoracic segment (Dambly-Chaudiere and Ghysen, 1986). There are three such neurons innervating each dorsal Kolbchen.
Identifier: FBbt:00002016
Synonyms: les 3
Parent terms: is a thoracic neuron; is a larval intersegmental nerve sensory neuron; is a eo neuron; is a larval external sense organ sensory neuron

Genes expressed here (1):
- ct (cut): (embryonic stage 10, immunohistochemistry) PMID:1977661; (embryonic stage 11, immunohistochemistry) PMID:1977661
